modulation of chemical synaptic transmission
Xenopus tropicalis, Gene Ontology annotations

Any process that modulates the frequency or amplitude of synaptic transmission, the process of communication from a neuron to a target (neuron, muscle, or secretory cell) across a synapse. Amplitude, in this case, refers to the change in postsynaptic membrane potential due to a single instance of synaptic transmission.

Identifier: GO:0050804
Synonyms: regulation of chemical synaptic transmission; regulation of synaptic transmission
Parent terms: is a regulation of trans-synaptic signaling
Regulates: regulates chemical synaptic transmission
Child terms with annotated genes: regulation of synaptic transmission, cholinergic (1); regulation of synaptic transmission, dopaminergic (1); regulation of synaptic transmission, GABAergic (4); regulation of neurotransmitter secretion (21); regulation of synaptic plasticity (35); negative regulation of synaptic transmission (5); positive regulation of synaptic transmission (21); regulation of synaptic transmission, glutamatergic (20); modulation of excitatory postsynaptic potential (1); presynaptic modulation of chemical synaptic transmission (9); regulation of translation at synapse, modulating synaptic transmission (3); trans-synaptic signaling, modulating synaptic transmission (9); regulation of neuromuscular synaptic transmission (1)
Aspect: biological process
Evidence codes: IBA biological aspect of ancestor; IEA electronic annotation

Genes annotated directly (2):
- arc (activity-regulated cytoskeleton-associated protein): acts upstream of or within, IEA
- btbd9 (BTB (POZ) domain containing 9): acts upstream of or within, IEA | involved in, IBA

Genes annotated directly: involved in, IBA (33):
- arrb2 (arrestin beta 2)
- bdnf (brain-derived neurotrophic factor)
- cplx1 (complexin 1)
- cplx2 (complexin 2)
- cplx4 (complexin 4)
- dedd2 (death effector domain containing 2)
- dlgap1 (discs, large homolog-associated protein 1)
- dlgap2 (discs, large homolog-associated protein 2)
- dlgap3 (discs, large homolog-associated protein 3)
- dlgap4 (discs, large homolog-associated protein 4)
- gria1 (glutamate receptor, ionotropic, AMPA 1)
- gria2 (glutamate receptor, ionotropic, AMPA 2)
- gria3 (glutamate receptor, ionotropic, AMPA 3)
- gria4 (glutamate receptor, ionotropic, AMPA 4)
- grid1 (glutamate receptor, ionotropic, delta 1)
- grid2 (glutamate receptor, ionotropic, delta 2)
- grik1 (glutamate receptor, ionotropic, kainate 1)
- grik2 (glutamate receptor, ionotropic, kainate 2)
- grik3 (glutamate receptor, ionotropic, kainate 3)
- grik4 (glutamate receptor, ionotropic, kainate 4)
- grik5 (glutamate receptor, ionotropic, kainate 5)
- grik5l (glutamate ionotropic receptor kainate type subunit 5 like)
- grin3b (glutamate receptor, ionotropic, N-methyl-D-aspartate 3B)
- iqsec2 (IQ motif and Sec7 domain 2)
- lman1l (lectin, mannose-binding, 1 like)
- lrrc4 (leucine rich repeat containing 4)
- lrrc4c (leucine rich repeat containing 4C)
- ngf (nerve growth factor)
- nlgn3 (neuroligin 3)
- ntf4 (neurotrophin 4)
- ppip5k1 (diphosphoinositol pentakisphosphate kinase 1)
- pxk (PX domain containing serine/threonine kinase)
- XB5845204 (provisional ortholog of complexin 4)

Further genes annotated to more specific terms (99):
syt2, neurl1, cacng3, mapkapk5, shisa8, LOC100488276, homer2, fxr1, chrna4, cbln2, chrnb3, syt1, plcl1, c1ql1, grm8l, fbxl7, igsf21, cacng5, rap1a, drd4, eif4ebp2, dtnbp1, grin2a, grm3, clstn1,
pmch, nsmf, chrna5, chrna6, shisa6, cacng7, LOC100497338, c1ql3, slc24a1, jph4, slc24a2, cacng8, acp4, plcl2, rims1, jph3, chrna1, sv2b, c1qtnf3, rasgrf1, homer3, mctp2, sipa1l1, camk2d, cpeb3,
mctp1, rgs14, cacng2, rap1b, LOC101732933, rapsn, homer1, syap1, syt13, grin2c, camk2g, c1ql2, drd2, ophn1, cbln1, camk2a, grm7, c1ql4, crnkl1, sv2c, hcrt, syt8, rims2, lzts1, cacng4,
grin2d, mapkapk2, neurl3, nalcn, cask, plk2, nmu, grm8, shisa9, grm1, cbln4, slc38a2, fmr1, camk2b, tmem25, grm5, frx1l, syt5, grm4, clstn3, grin2b, baiap3, clstn2, rims3
